Organism: Gallus gallus
Source: Gene Ontology annotations
Aspect: biological process
Evidence codes: IEA electronic annotation

Genes annotated directly (2):
- A0A8V0ZUU8: involved in, IEA
- MYLK (myosin light chain kinase): involved in, IEA

Further genes annotated to more specific terms (3):
ATP2A1, KCNQ1, GSTO2

GO term: positive regulation of striated muscle contraction
Any process that activates or increases the frequency, rate or extent of striated muscle contraction.
Identifier: GO:0045989
Synonyms: up regulation of striated muscle contraction; up-regulation of striated muscle contraction; upregulation of striated muscle contraction
Parent terms: is a regulation of striated muscle contraction; is a positive regulation of muscle contraction
Regulates: positively regulates striated muscle contraction
Child terms with annotated genes: positive regulation of skeletal muscle contraction by regulation of release of sequestered calcium ion (1); positive regulation of fast-twitch skeletal muscle fiber contraction (1); positive regulation of cardiac muscle contraction (1)
